microRNA: mmu-miR-29b-2-5p
Species: Mus musculus
Database: DIANA-TarBase v9

Targets supported by HITS-CLIP (44):
- Cdh5 (cadherin 5)
- Pon3 (paraoxonase 3)
- Pfkm (phosphofructokinase, muscle)
- Rragd (Ras-related GTP binding D)
- Taok1 (TAO kinase 1)
- Nbn (nibrin)
- Zscan20 (zinc finger and SCAN domains 20)
- Eif3i (eukaryotic translation initiation factor 3, subunit I)
- Col15a1 (collagen, type XV, alpha 1)
- Flnc (filamin C, gamma)
- Rigi (RNA sensor RIG-I)
- Ttn (titin)
- Patl1 (protein associated with topoisomerase II homolog 1 (yeast))
- Lmod2 (leiomodin 2 (cardiac))
- Nampt (nicotinamide phosphoribosyltransferase)
- Tsnax (translin-associated factor X)
- Ubap2l (ubiquitin-associated protein 2-like)
- Ptpn14 (protein tyrosine phosphatase, non-receptor type 14)
- Zfp871 (zinc finger protein 871)
- Atxn1 (ataxin 1)
- Mrps7 (mitchondrial ribosomal protein S7)
- Hmgn1 (high mobility group nucleosomal binding domain 1)
- Wdr35 (WD repeat domain 35)
- Supt16 (SPT16, facilitates chromatin remodeling subunit)
- Thsd7a (thrombospondin, type I, domain containing 7A)
- Ddx54 (DEAD box helicase 54)
- Gja4 (gap junction protein, alpha 4)
- Arpc2 (actin related protein 2/3 complex, subunit 2)
- Strip2 (striatin interacting protein 2)
- Atxn7 (ataxin 7)
- Myo10 (myosin X)
- Arpc4 (actin related protein 2/3 complex, subunit 4)
- Mapre1 (microtubule-associated protein, RP/EB family, member 1)
- Ncoa6 (nuclear receptor coactivator 6)
- Nbr1 (NBR1, autophagy cargo receptor)
- Fbxo3 (F-box protein 3)
- Pakap (paralemmin A kinase anchor protein)
- Ehd4 (EH-domain containing 4)
- Igf2r (insulin-like growth factor 2 receptor)
- Zfp148 (zinc finger protein 148)
- Frmd5 (FERM domain containing 5)
- Sgcb (sarcoglycan, beta (dystrophin-associated glycoprotein))
- Pabpc1 (poly(A) binding protein, cytoplasmic 1)
- Clpx (caseinolytic mitochondrial matrix peptidase chaperone subunit)
